Organism: Mus musculus
Source: Gene Ontology annotations
Aspect: molecular function
Evidence codes: IEA electronic annotation

Genes annotated directly (1):
- Akr1b1 (aldo-keto reductase family 1 member B): enables, IEA

GO term: L-arabinose reductase (NADPH) activity
Catalysis of the reaction: L-arabitol + NADP+ = L-arabinose + NADPH + H+.
Identifier: GO:0032867
Synonyms: L-arabinose:NADP reductase activity
Parent terms: is a aldose reductase (NADPH) activity
